Organism: Homo sapiens
Source: Harmonizome dataset HMDB Metabolites of Enzymes
Set type: metabolite
Association: protein-metabolite associations by manual literature curation
Measurement: association by literature curation

Genes (34):
SLC27A1, APOA5, PNPLA3, MTTP, LIPE, P4HB, APOA1, PNPLA4, LIPF, MOGAT2, PNLIP, PNLIPRP2, MGLL, MOGAT3, CPT1B, PLB1, LIPA, APOB, CES1, APOE, CPT1A, LIPC, CPT2, LIPG, MOGAT1,
CEL, APOA4, CD36, DGAT2, APOC3, DGAT1, PNLIPRP1, LPL, CETP

Gene set: TG(18:4(6Z,9Z,12Z,15Z)/20:5(5Z,8Z,11Z,14Z,17Z)/22:6(4Z,7Z,10Z,13Z,16Z,19Z))
Link: http://www.hmdb.ca/metabolites/HMDB55517
